Organism: Homo sapiens
Source: Human Phenotype Ontology gene annotations

Genes with this phenotype in their diseases (4):
- AQP4 (aquaporin 4): Megalencephalic leukoencephalopathy with subcortical cysts (ORPHA:2478, frequent); megalencephalic leukoencephalopathy with subcortical cysts 4, remitting (OMIM:620448, 2/2)
- GPRC5B (G protein-coupled receptor class C group 5 member B): Megalencephalic leukoencephalopathy with subcortical cysts (ORPHA:2478, frequent); megalencephalic leukoencephalopathy with subcortical cysts 3 (OMIM:620447, 3/3)
- HEPACAM (hepatic and glial cell adhesion molecule): Megalencephalic leukoencephalopathy with subcortical cysts (ORPHA:2478, frequent)
- MLC1 (modulator of VRAC current 1): Megalencephalic leukoencephalopathy with subcortical cysts (ORPHA:2478, frequent)

Phenotype: Cerebral subcortical cyst
A fluid-filled sac (cyst) in the region below the cortex of the cerebrum. In magnetic resonance imaging, the fluid within the cyst has the same appearance as cerebrospinal fluid (CSF).
Identifier: HP:6000461
Parent terms: is a Abnormal cerebral subcortex morphology
